Organism: Homo sapiens
Source: miEAA, miRPathDB GO Molecular function mature

microRNAs (2):
- hsa-miR-655-3p
- hsa-miR-374c-5p

microRNA set: electron-transferring-flavoprotein dehydrogenase activity
